Phenotype: achlorhydria
Species: Mus musculus
Database: Mouse Genome Informatics, Mammalian Phenotype annotations of single-gene genotypes
Description: absence of hydrochloric acid in the gastric secretions
Identifier: MP:0008003
Parent terms: is a hypochlorhydria

Genes whose perturbation gives this phenotype (4):
- Atp4a (ATPase, H+/K+ exchanging, gastric, alpha polypeptide): Atp4a<tm1Ges>/Atp4a<tm1Ges> PMID:10764766; Atp4a<tm1.1Ocalv>/Atp4a<tm1.1Ocalv> PMID:27491072
- Ezr (ezrin): Ezr<tm1Sats>/Ezr<tm1Sats> PMID:15809309
- Kcne2 (potassium voltage-gated channel, Isk-related subfamily, gene 2): Kcne2<tm1Gwab>/Kcne2<tm1Gwab> PMID:16754665; Kcne2<tm1Gwab>/Kcne2<tm1Gwab> PMID:21084694
- Slc4a2 (solute carrier family 4 (anion exchanger), member 2): Slc4a2<tm1Ges>/Slc4a2<tm1Ges> PMID:15123620
